# host-mediated perturbation of viral genome replication

Organism: Rattus norvegicus
Source: Gene Ontology annotations
Aspect: biological process
Evidence codes: ISO sequence orthology

A process in which a host organism alters or subverts viral genome replication.

Genes annotated directly (1):
- Ifi27 (interferon, alpha-inducible protein 27): involved in, ISO

Further genes annotated to more specific terms (10):
Haus8l2 Hspa8 Pik3c3 Ppib Stom Tbc1d20 Vapa Vapb Ythdc2 Zfyve1

Identifier: GO:0044827
Synonyms: modulation by host of viral genome replication; regulation by host of viral genome reproduction
Parent terms: is a host-mediated perturbation of viral process
Child terms with annotated genes: host-mediated activation of viral genome replication (10)
